Organism: Homo sapiens
Source: Human Reference Atlas ASCT+B tables
Organ: bone marrow

Gene markers (7):
- S100A4 (S100 calcium binding protein A4)
- HLA-DRA (major histocompatibility complex, class II, DR alpha)
- CCR2 (C-C motif chemokine receptor 2)
- CX3CR1 (C-X3-C motif chemokine receptor 1)
- AXL (AXL receptor tyrosine kinase)
- S100A6 (S100 calcium binding protein A6)
- CST3 (cystatin C)

Protein markers (9):
CD117-, CD10-, CD14-, CD123lo, CD300E, CD34-, CD38+, CLEC12Ahi, CD64hi

Cell type: promonocyte, bone marrow
Located in: Bone marrow
